Gamma/Delta T cells, spleen
Homo sapiens, Human Reference Atlas ASCT+B tables

Located in: Periarteriolar Lymphoid Sheath (PALS)
Organ: spleen
References: https://doi.org/10.1016/j.immuni.2016.07.007; https://doi.org/10.1186/s13059-019-1906-x

Gene markers (2):
FCGR3A+, TRGV2+

Protein markers (3):
TCRdelta+, TCRgamma+, CD3+
